Organism: Homo sapiens
Source: Harmonizome dataset GeneSigDB Published Gene Signatures
Set type: PubMedID
Association: gene-PubMedID associations by PubMedID of publication reporting gene signature
Measurement: association by data aggregation

Genes (50):
- HMOX1 (heme oxygenase 1)
- TFF3 (trefoil factor 3)
- ACOX2 (acyl-CoA oxidase 2)
- TIMP1 (TIMP metallopeptidase inhibitor 1)
- LIG1 (DNA ligase 1)
- ROR1 (ROR family WNT receptor 1)
- KRT8 (keratin 8)
- IL1RN (interleukin 1 receptor antagonist)
- PPP1CA (protein phosphatase 1 catalytic subunit alpha)
- ALDOC (aldolase, fructose-bisphosphate C)
- COX5A (cytochrome c oxidase subunit 5A)
- BET1 (Bet1 golgi vesicular membrane trafficking protein)
- SMARCB1 (SWI/SNF related BAF chromatin remodeling complex subunit B1)
- GALE (UDP-galactose-4-epimerase)
- SMARCD2 (SWI/SNF related BAF chromatin remodeling complex subunit D2)
- CAPN6 (calpain 6)
- KRT13 (keratin 13)
- PIM1 (Pim-1 proto-oncogene, serine/threonine kinase)
- AHCY (adenosylhomocysteinase)
- FDFT1 (farnesyl-diphosphate farnesyltransferase 1)
- HCK (HCK proto-oncogene, Src family tyrosine kinase)
- ARL3 (ARF like GTPase 3)
- KRT15 (keratin 15)
- UGT2B4 (UDP glucuronosyltransferase family 2 member B4)
- KRT19 (keratin 19)
- MT1E (metallothionein 1E)
- NTRK1 (neurotrophic receptor tyrosine kinase 1)
- MCM2 (minichromosome maintenance complex component 2)
- KHK (ketohexokinase)
- NAB2 (NGFI-A binding protein 2)
- CRAT (carnitine O-acetyltransferase)
- ARPC1B (actin related protein 2/3 complex subunit 1B)
- EMP2 (epithelial membrane protein 2)
- OLFM1 (olfactomedin 1)
- CELSR2 (cadherin EGF LAG seven-pass G-type receptor 2)
- UGT2B15 (UDP glucuronosyltransferase family 2 member B15)
- ADAM11 (ADAM metallopeptidase domain 11)
- NPY1R (neuropeptide Y receptor Y1)
- RAB31 (RAB31, member RAS oncogene family)
- ZFP36L1 (ZFP36 like 1 zinc finger CCCH-type)
- GCLM (glutamate-cysteine ligase modifier subunit)
- SLC7A5 (solute carrier family 7 member 5)
- KRT17 (keratin 17)
- PAFAH1B3 (platelet activating factor acetylhydrolase 1b catalytic subunit 3)
- GSN (gelsolin)
- ANOS1 (anosmin 1)
- SMS (spermine synthase)
- LDHA (lactate dehydrogenase A)
- KMT2A (lysine methyltransferase 2A)
- MT1F (metallothionein 1F)

Gene list: 15637295-Table3
Study: PMID:15637295
Link: http://genesigdb.org/genesigdb/signaturedetail.jsp?signatureId=15637295-Table3
